Organism: Rattus norvegicus
Source: Gene Ontology annotations
Aspect: biological process
Evidence codes: IEP expression pattern; ISO sequence orthology

Genes annotated directly (8):
- Atf2 (activating transcription factor 2): involved in, ISO
- Atic (5-aminoimidazole-4-carboxamide ribonucleotide formyltransferase/IMP cyclohydrolase): involved in, IEP PMID:7057182
- Cntfr (ciliary neurotrophic factor receptor): acts upstream of or within, ISO
- Gart (phosphoribosylglycinamide formyltransferase, phosphoribosylglycinamide synthetase, phosphoribosylaminoimidazole synthetase): involved in, IEP PMID:7057182
- Phox2b (paired-like homeobox 2b): involved in, ISO
- Rpl4 (ribosomal protein L4): involved in, IEP PMID:12168788
- Scn5a (sodium voltage-gated channel alpha subunit 5): involved in, IEP PMID:22331407
- Smad4 (SMAD family member 4): acts upstream of or within, ISO

GO term: brainstem development
The progression of the brainstem from its formation to the mature structure. The brainstem is the part of the brain that connects the brain with the spinal cord.
Identifier: GO:0003360
Parent terms: is a animal gross anatomical part developmental process
